Organism: Homo sapiens
Source: Human Phenotype Ontology gene annotations

Genes with this phenotype in their diseases (8):
- NGF (nerve growth factor): Hereditary sensory and autonomic neuropathy type 5 (ORPHA:64752, frequent); hereditary sensory and autonomic neuropathy type 5 (OMIM:608654, 3/3)
- ZFHX2 (zinc finger homeobox 2): indifference to pain, congenital, autosomal dominant (OMIM:147430)
- SCN9A (sodium voltage-gated channel alpha subunit 9): neuropathy, hereditary sensory and autonomic, type 2A (OMIM:201300); channelopathy-associated congenital insensitivity to pain, autosomal recessive (OMIM:243000)
- RETREG1 (reticulophagy regulator 1): neuropathy, hereditary sensory and autonomic, type 2A (OMIM:201300)
- MPV17 (mitochondrial inner membrane protein MPV17): mitochondrial DNA depletion syndrome 6 (hepatocerebral type) (OMIM:256810)
- KIF1A (kinesin family member 1A): neuropathy, hereditary sensory and autonomic, type 2A (OMIM:201300)
- WNK1 (WNK lysine deficient protein kinase 1): neuropathy, hereditary sensory and autonomic, type 2A (OMIM:201300)
- NTRK1 (neurotrophic receptor tyrosine kinase 1): Hereditary sensory and autonomic neuropathy type 5 (ORPHA:64752, frequent); Hereditary sensory and autonomic neuropathy type 4 (ORPHA:642, frequent)

Phenotype: Painless fractures due to injury
An increased tendency to fractures following trauma, with fractures occurring without pain.
Identifier: HP:0002661
Parent terms: is a Increased susceptibility to fractures; is a Abnormality of pain sensation
